# USP45

Organism: Homo sapiens
Source: miEAA, NPInter mature

microRNAs (17):
hsa-miR-155-3p hsa-miR-200c-3p hsa-miR-363-3p hsa-miR-25-3p hsa-miR-587 hsa-miR-28-3p hsa-miR-92a-1-5p hsa-miR-137-3p hsa-miR-582-3p hsa-miR-3143 hsa-miR-367-3p hsa-miR-124-3p hsa-miR-590-3p hsa-miR-922 hsa-miR-32-3p hsa-miR-92b-3p hsa-miR-200b-3p
